Gene list: GOBP_NEGATIVE_REGULATION_OF_GLIAL_CELL_DIFFERENTIATION
Species: Homo sapiens
Database: MSigDB 2026.2.Hs, GO biological process
Description: negative regulation of glial cell differentiation
Exact source: GO:0045686

Members (16):
- LDLR (low density lipoprotein receptor)
- NF1 (neurofibromin 1)
- NR1D1 (nuclear receptor subfamily 1 group D member 1)
- MBD1 (methyl-CpG binding domain protein 1)
- MIR181C (microRNA 181c)
- HES5 (hes family bHLH transcription factor 5)
- NOG (noggin)
- NOTCH1 (notch receptor 1)
- TMEM98 (transmembrane protein 98)
- MIR181B1 (microRNA 181b-1)
- HES1 (hes family bHLH transcription factor 1)
- DAAM2 (dishevelled associated activator of morphogenesis 2)
- TREM2 (triggering receptor expressed on myeloid cells 2)
- DRD3 (dopamine receptor D3)
- DUSP10 (dual specificity phosphatase 10)
- F2 (coagulation factor II, thrombin)
